T-Cell Cytotoxic Response in Ulcerative Colitis
Homo sapiens, Enrichr library Elsevier Pathway Collection

Set type: genes taking part in a curated pathway
Resource: http://www.transgene.ru/disease-pathways/

Genes (48):
- AKT1 (AKT serine/threonine kinase 1)
- BCL10 (BCL10 immune signaling adaptor)
- CARD11 (caspase recruitment domain family member 11)
- CD247 (CD247 molecule)
- CD3D (CD3 delta subunit of T-cell receptor complex)
- CD3E (CD3 epsilon subunit of T-cell receptor complex)
- CD3G (CD3 gamma subunit of T-cell receptor complex)
- CD8A (CD8 subunit alpha)
- CTLA4 (cytotoxic T-lymphocyte associated protein 4)
- FASLG (Fas ligand)
- FCER1G (Fc epsilon receptor Ig)
- FOS (Fos proto-oncogene, AP-1 transcription factor subunit)
- FYN (FYN proto-oncogene, Src family tyrosine kinase)
- GRB2 (growth factor receptor bound protein 2)
- ICOS (inducible T cell costimulator)
- IL13 (interleukin 13)
- ITPR1 (inositol 1,4,5-trisphosphate receptor type 1)
- JUN (Jun proto-oncogene, AP-1 transcription factor subunit)
- LAT (linker for activation of T cells)
- LCK (LCK proto-oncogene, Src family tyrosine kinase)
- LTA (lymphotoxin alpha)
- MALT1 (MALT1 paracaspase)
- MAP2K1 (mitogen-activated protein kinase kinase 1)
- MAP2K2 (mitogen-activated protein kinase kinase 2)
- MAP2K7 (mitogen-activated protein kinase kinase 7)
- MAP3K14 (mitogen-activated protein kinase kinase kinase 14)
- MAP3K7 (mitogen-activated protein kinase kinase kinase 7)
- MAP3K8 (mitogen-activated protein kinase kinase kinase 8)
- MAPK1 (mitogen-activated protein kinase 1)
- MAPK3 (mitogen-activated protein kinase 3)
- MAPK9 (mitogen-activated protein kinase 9)
- NFKBIA (NFKB inhibitor alpha)
- PDPK1 (3-phosphoinositide dependent protein kinase 1)
- PLCG1 (phospholipase C gamma 1)
- PRKCQ (protein kinase C theta)
- PTK2B (protein tyrosine kinase 2 beta)
- PTPN6 (protein tyrosine phosphatase non-receptor type 6)
- RAF1 (Raf-1 proto-oncogene, serine/threonine kinase)
- RIPK1 (receptor interacting serine/threonine kinase 1)
- SOS1 (SOS Ras/Rac guanine nucleotide exchange factor 1)
- TNFRSF25 (TNF receptor superfamily member 25)
- TNFSF15 (TNF superfamily member 15)
- TRA (T cell receptor alpha locus)
- TRADD (TNFRSF1A associated via death domain)
- TRAF2 (TNF receptor associated factor 2)
- TRAF6 (TNF receptor associated factor 6)
- TRB (T cell receptor beta locus)
- ZAP70 (zeta chain of T cell receptor associated protein kinase 70)
